microRNA set: ZNF718
Species: Homo sapiens
Database: miEAA, NPInter mature

microRNAs (20):
- hsa-miR-103a-2-5p
- hsa-miR-106a-3p
- hsa-miR-1224-3p
- hsa-miR-125a-3p
- hsa-miR-129-5p
- hsa-miR-130a-3p
- hsa-miR-135b-3p
- hsa-miR-139-3p
- hsa-miR-147b-3p
- hsa-miR-23a-3p
- hsa-miR-23b-3p
- hsa-miR-23c
- hsa-miR-3167
- hsa-miR-3169
- hsa-miR-384
- hsa-miR-4302
- hsa-miR-452-3p
- hsa-miR-595
- hsa-miR-629-3p
- hsa-miR-876-5p
